abnormal survival
Mus musculus, Mouse Genome Informatics, Mammalian Phenotype annotations of single-gene genotypes

deviation from the expected viability or life span of an organism

Identifier: MP:0010769
Synonyms: lethality
Parent terms: is a mortality/aging
Child terms with annotated genes: extended life span (21); premature death (1094); lethality at weaning (92); preweaning lethality (5624); lethality, incomplete penetrance (288); lethality, complete penetrance (35); moribund (3); abnormal tumor-free survival time (21)
Further genes annotated only to more specific terms: 6125

Genes whose perturbation gives this phenotype (23):
- Alkbh1 (alkB homolog 1, histone H2A dioxygenase): Alkbh1<tm1Klng>/Alkbh1<tm1Klng> PMID:21072209; Alkbh1<tm1Klng>/Alkbh1<+> PMID:21072209
- Atp7a (ATPase, copper transporting, alpha polypeptide): Atp7a<Mo-ml>/Y
- Cacna1a (calcium channel, voltage-dependent, P/Q type, alpha 1A subunit): Cacna1a<smrl>/Cacna1a<smrl>
- Dlk1 (delta like non-canonical Notch ligand 1): Dlk1<tm1.2Jvs>/Dlk1<tm1.2Jvs> PMID:23059197
- Dpcd (deleted in primary ciliary dyskinesia): Dpcd/Poll<Gt(OST280355)Lex>/Dpcd/Poll<Gt(OST280355)Lex> PMID:20080492
- Gnao1 (guanine nucleotide binding protein, alpha O): Gnao1<tm2Lbi>/Gnao1<tm2Lbi> PMID:21220323; Gnao1<tm4.1Lbi>/Gnao1<tm4.1Lbi> PMID:20622165
- Gpat4 (glycerol-3-phosphate acyltransferase 4): Gpat4<Gt(OST103559)Lex>/Gpat4<Gt(OST103559)Lex>
- Gstk1 (glutathione S-transferase kappa 1): Gstk1<tm1Pgb>/Gstk1<tm1Pgb> PMID:21826057
- Hhex (hematopoietically expressed homeobox): Hhex<tm1.1Tmj>/Hhex<+> PMID:21445260
- Hnrnph2 (heterogeneous nuclear ribonucleoprotein H2): Hnrnph2<em3Jpat>/Y PMID:37463454
- Ing2 (inhibitor of growth family, member 2): Ing2<tm1.1Ccha>/Ing2<tm1.1Ccha> PMID:21124965
- Kit (Kit proto-oncogene receptor tyrosine kinase): Kit<W>/Kit<W> PMID:14869351
- Mir1a-2 (microRNA 1a-2): Mir1a-2<tm1Dsr>/Mir1a-2<tm1Dsr> PMID:17397913
- Ntrk2 (neurotrophic tyrosine kinase, receptor, type 2): Ntrk2<tm2.1Ddg>/Ntrk2<tm2.1Ddg> PMID:25525881; Ntrk2<tm3.1(cre/ERT2)Ddg>/Ntrk2<tm3.1(cre/ERT2)Ddg> PMID:25525881
- Osr1 (odd-skipped related transcription factor 1): Osr1<tm2.1Jian>/Osr1<tm2.1Jian> PMID:21262216
- Phf13 (PHD finger protein 13): Phf13<Gt(XA022)Byg>/Phf13<Gt(XA022)Byg> PMID:21852425
- Ppm1b (protein phosphatase 1B, magnesium dependent, beta isoform): Ppm1b<Gt(AW0406)Wtsi>/Ppm1b<Gt(AW0406)Wtsi> PMID:25751141
- ptd (palate-tail-digits abnormality): ptd/Y PMID:2230077; ptd/ptd PMID:2230077
- Slc6a5 (solute carrier family 6 (neurotransmitter transporter, glycine), member 5): Slc6a5<trsl>/Slc6a5<trsl>
- Tbrg1 (transforming growth factor beta regulated gene 1): Tbrg1<tm1a(KOMP)Wtsi>/Tbrg1<tm1a(KOMP)Wtsi> PMID:25393878; Tbrg1<tm1a(KOMP)Wtsi>/Tbrg1<+> PMID:25393878
- Tyr (tyrosinase): Tyr<c-42H>/Tyr<c-42H>
- Uqcrfs1 (ubiquinol-cytochrome c reductase, Rieske iron-sulfur polypeptide 1): Uqcrfs1<tm1.1Hek>/Uqcrfs1<+> PMID:22028811
- Xpnpep1 (X-prolyl aminopeptidase (aminopeptidase P) 1, soluble): Xpnpep1<Gt(S22-1B1)Sor>/Xpnpep1<Gt(S22-1B1)Sor> PMID:23131567
